Gene list: ESC/E(Z) COMPLEX
Species: Homo sapiens
Database: Enrichr library COMPARTMENTS Curated 2025
Set type: proteins located in a subcellular compartment
Resource: https://compartments.jensenlab.org/Search

Genes (9):
TRIM37, EZH2, RBBP7, SUZ12, HDAC2, EZH1, RBBP4, EED, AEBP2
